# ZIC4 (Zic family zinc finger 4)

Organism: Homo sapiens
Source: ChEA3, GTEx co-expression library
Content: the 300 genes whose expression follows the factor's most closely across GTEx samples

Co-expressed genes (300):
CNPY1, CBLN1, EN2, ZIC5, NEUROD1, GABRA6, ZIC1, ZIC2, BARHL2, TIAM1, CCDC175, KCNK9, ZIC3, AKAIN1, TRIM67, ALS2, MTCL1, GRM4, SHF, CBLN3, CHN2, VSX1, PPFIA4, CAMKK2, TMEM266,
KCNC1, MTCL2, MIR124-1HG, MMP24, CACNA1A, CRTAM, UNCX, ETV1, PAX6, PRR35, ZBTB18, MYT1, BARHL1, NREP, FSTL5, TMEM145, GRM1, SLC35F4, XKR7, SRRM3, STRC, GABRD, CAMK4, TMEM178A, SRRM4,
TLX3, ADAM22, TMC2, SYT2, FAT2, GRIN2C, PKD1, ZP2, GRIK2, NPTX1, KCND2, SLC8A2, GACAT2, ZNF521, LINC02010, MICAL2, LINC02054, ENO2, RELN, STXBP5L, CKMT1B, WSCD2, ZFYVE28, CA10, ZNF702P,
MEGF11, ADAM11, MAB21L1, NEUROD2, GPR137C, RBFOX3, PCDHGC4, TFAP2E, FGF3, NRXN2, PKIB, GLCE, SCN2A, CLVS2, PCDHA8, DIRAS2, LINC00304, TRIM3, SLC6A7, OTX2, CALN1, SHISA8, SYT4, RNF112, BRICD5,
NRXN3, DISP2, DAB2IP, KCTD2, KCNAB3, FGF17, PRRT2, CHD7, TMEM132E, RIT2, VAX2, OR1F1, MDGA1, CCNP, CDH22, SKOR1, AMER3, KLHL3, MCF2L, PAXIP1, RAB37, PCLO, PPIP5K1, ACAP3, RGS11,
ZNF382, CARMIL3, C20orf204, GALNT9, CCDC177, TLE2, FAM131C, OIP5-AS1, UBAP1L, LCN8, TRIM9, SH3GL2, ELAVL3, ABLIM1, CLK4, STARD4-AS1, CERS5, PAK5, LINC01772, PLK5, IGLON5, KCNA1, VWC2, CACNG2, RASGEF1C,
KIAA0087, PHEX-AS1, ANK3, POLB, HECTD4, SPTBN4, STXBP1, TUBB4A, PRKCZ-AS1, ABCG4, TNFRSF25, DGCR5, CADPS2, MORN1, RIMS1, PLEKHD1, PTPRR, MADD, GRIA4, TMEM151B, CROCCP3, SLC22A31, ZNF30, PCDHA5, CDH18,
PSD3, CNTN6, GPR83, PISD, RPAP2, SRGAP3, HPCAL1, MAPK8IP3, CPLX4, NPFFR1, ARHGEF33, UNC80, COL13A1, KRTAP5-AS1, KCNK1, TRMT9B, SYNGR1, MAP3K12, TRIM11, KCNJ3, VPS53, CDH15, IGSF21, CADM3, FGF9,
POLR3F, ATP6V1G2, ANKS6, SLC12A5, CELSR3, KIAA0513, EPB41, LRRC74BNL, ADAM20P1, PCDHA11, SNAP25, TRPM3, PVALEF, NHLH2, MAST1, GPR158, ARVCF, SPHKAP, PRCD, ADAMTS18, LZTS3, STRCP1, YPEL4, TRIM46, GRID2,
SCRT2, LINC02552, L1CAM, STX1B, PPM1H, LINC02693, IQSEC3, RHBDL1, KDM4C, RAB26, RASGRF1, SAMD14, RUNX1T1, KCNT1, RTN4R, UBASH3B, GRAMD1B, HTR5A, PCBP4, TDRKH-AS1, KLC2, KCTD8, ZNF337, SSPOP, MKRN2OS,
RUFY2, C2CD5, SYNE1, ZNF157, DHDDS, CACNB4, SFI1, NMNAT2, TMEM120B, IGDCC3, GALNT13, CDR2L, ATP2B2, GNG13, FAM131B, ZNF549, TENM1, TSPAN9, SLC1A6, TRANK1, CRTC1, PDZD7, SBK1, SPTAN1, PTH2,
OPCML, RAB3IP, PCBP3, SKI, SS18L1, PCDHA2, ACP7, LDLRAP1, GAS7, CXXC5, SPOCK1, PPP2R5B, CPLX2, GABRB2, CPNE9, LINC02110, AJM1, TAS2R4, LGALS16, GRIPAP1, ADD2, NDRG3, PVALB, C14orf132, ZNF493
